Organism: Homo sapiens
Source: miEAA, miRTarBase mature

microRNAs (73):
hsa-miR-15b-5p, hsa-miR-4696, hsa-miR-1910-3p, hsa-miR-183-5p, hsa-miR-3689a-3p, hsa-miR-6788-5p, hsa-miR-5589-3p, hsa-miR-6827-3p, hsa-miR-5693, hsa-miR-330-3p, hsa-miR-15a-5p, hsa-miR-31-3p, hsa-miR-143-5p, hsa-miR-340-3p, hsa-miR-6511a-5p, hsa-miR-485-5p, hsa-miR-4799-5p, hsa-miR-4728-5p, hsa-miR-887-5p, hsa-miR-30c-2-3p, hsa-miR-6785-5p, hsa-miR-519c-3p, hsa-miR-7106-5p, hsa-miR-501-3p, hsa-miR-502-3p,
hsa-miR-497-5p, hsa-miR-10a-5p, hsa-miR-6499-3p, hsa-miR-3689b-3p, hsa-miR-519a-3p, hsa-miR-6865-5p, hsa-miR-1273h-5p, hsa-miR-1827, hsa-miR-16-5p, hsa-miR-573, hsa-miR-6815-5p, hsa-miR-7160-5p, hsa-miR-6779-5p, hsa-miR-891a-3p, hsa-miR-6883-5p, hsa-miR-615-3p, hsa-miR-665, hsa-miR-545-3p, hsa-miR-195-5p, hsa-miR-4795-5p, hsa-miR-149-3p, hsa-miR-4478, hsa-miR-6838-5p, hsa-miR-6851-5p, hsa-miR-520f-5p,
hsa-miR-298, hsa-miR-1-3p, hsa-miR-3689c, hsa-miR-4649-3p, hsa-miR-6134, hsa-miR-6799-5p, hsa-miR-877-3p, hsa-miR-4468, hsa-miR-451b, hsa-miR-4663, hsa-miR-3616-5p, hsa-miR-5692a, hsa-miR-519b-3p, hsa-miR-30b-3p, hsa-miR-3689d, hsa-miR-424-5p, hsa-miR-500a-5p, hsa-miR-324-3p, hsa-miR-3929, hsa-miR-6780a-5p, hsa-miR-185-5p, hsa-miR-30c-1-3p, hsa-miR-6884-5p

microRNA set: PLEKHB2
